Organism: Rattus norvegicus
Source: Rat Genome Database disease ontology annotations
Evidence codes: ISO sequence orthology

Genes annotated directly (2):
- Pnkp (polynucleotide kinase 3'-phosphatase): ISO from OMIM; ISO from ClinVar PMID:15749016
- Nusap1 (nucleolar and spindle associated protein 1): ISO from ClinVar PMID:25741868

Disease: microcephaly, seizures, and developmental delay
A developmental and epileptic encephalopathy characterized by microcephaly, infantile onset of seizures and developmental delay that has material basis in homozygous or compound heterozygous mutation in the PNKP gene on chromosome 19q13.
Identifier: DOID:0080457
Synonyms: DEE10; developmental and epileptic encephalopathy 10; early infantile epileptic encephalopathy 10; EIEE10; MCSZ
Parent terms: is a early infantile epileptic encephalopathy; is a autosomal recessive disease; is a developmental and epileptic encephalopathy; is a microcephaly; is a visual epilepsy; is a Developmental Disabilities
